Organism: Sus scrofa
Source: Gene Ontology annotations
Aspect: molecular function
Evidence codes: IBA biological aspect of ancestor; IDA direct assay; IEA electronic annotation; ISS sequence or structural similarity

Genes annotated directly (2):
- GHRHR: enables, IBA; IEA
- GHSR: enables, IDA PMID:8688086; IEA; ISS

GO term: growth hormone-releasing hormone receptor activity
Combining with growth hormone-releasing hormone to initiate a change in cell activity.
Identifier: GO:0016520
Parent terms: is a G protein-coupled receptor activity
